microRNA set: aryl hydrocarbon receptor binding (GO:0017162)
Species: Mus musculus
Database: miEAA, GO Annotations indirect mature

microRNAs (13):
mmu-miR-342-3p mmu-miR-26a-5p mmu-miR-221-3p mmu-miR-375-3p mmu-miR-27b-3p mmu-miR-142a-3p mmu-miR-155-5p mmu-miR-124-3p mmu-miR-350-3p mmu-miR-451a mmu-miR-340-5p mmu-miR-297a-5p mmu-miR-377-3p
